Organism: Gallus gallus
Source: Gene Ontology annotations
Aspect: biological process
Evidence codes: IEA electronic annotation

Genes annotated directly (1):
- LRRK2 (leucine rich repeat kinase 2): involved in, IEA

Further genes annotated to more specific terms (1):
ANKRD27

GO term: regulation of SNARE complex assembly
Any process that modulates the frequency, rate or extent of assembly of the SNARE complex. The SNARE complex is a protein complex involved in membrane fusion; a stable ternary complex consisting of a four-helix bundle, usually formed from one R-SNARE and three Q-SNAREs with an ionic layer sandwiched between hydrophobic layers.
Identifier: GO:0035542
Parent terms: is a regulation of protein-containing complex assembly
Regulates: regulates SNARE complex assembly
Child terms with annotated genes: negative regulation of SNARE complex assembly (1)
